Disease: Congenital pontocerebellar hypoplasia
Species: Homo sapiens
Database: DisGeNET, curated associations
UMLS: C0266468
Class: Congenital Abnormality

Associated genes (13):
- TOE1 (target of EGR1, exonuclease): score 0.51; CTD, GENOMICS_ENGLAND; 1 papers
- VRK1 (VRK serine/threonine kinase 1): score 0.38; GENOMICS_ENGLAND; 1 papers
- EXOSC3 (exosome component 3): score 0.38; GENOMICS_ENGLAND; 2 papers
- TSEN54 (tRNA splicing endonuclease subunit 54): score 0.38; GENOMICS_ENGLAND; 2 papers
- RARS2 (arginyl-tRNA synthetase 2, mitochondrial): score 0.37; GENOMICS_ENGLAND; 1 papers
- CASK (calcium/calmodulin dependent serine protein kinase): score 0.33; GENOMICS_ENGLAND; 0 papers
- AMPD2 (adenosine monophosphate deaminase 2): score 0.32; GENOMICS_ENGLAND; 1 papers
- CHMP1A (charged multivesicular body protein 1A): score 0.32; GENOMICS_ENGLAND; 1 papers
- TSEN34 (tRNA splicing endonuclease subunit 34): score 0.31; GENOMICS_ENGLAND; 1 papers
- CLP1 (cleavage factor polyribonucleotide kinase subunit 1): score 0.30; GENOMICS_ENGLAND; 1 papers
- SEPSECS (Sep (O-phosphoserine) tRNA:Sec (selenocysteine) tRNA synthase): score 0.30; GENOMICS_ENGLAND; 2 papers
- VPS53 (VPS53 subunit of GARP complex): score 0.30; GENOMICS_ENGLAND; 1 papers
- TSEN2 (tRNA splicing endonuclease subunit 2): score 0.30; GENOMICS_ENGLAND; 1 papers
